Gene list: PMC3470785-NIHMS377161-supplement-14.pdf-360-ZNF800 ZNF800
Species: Homo sapiens
Database: Enrichr library Rummagene transcription factors
Study: PMC3470785
Set type: gene sets mined from supplementary tables of open-access papers
Resource: https://rummagene.com/

Genes (27):
BID CASK CELF2 CORO2A CRTAP GHDC GSTO2 HNRNPC HNRNPCL1 HNRNPCL2 HNRNPCL4 KIAA0930 LOXL4 MTF1 NAAA PLEKHH2 PRIMPOL QSOX2 RESF1 SKA3 SNX33 SRSF1 SYTL1 TLE1 WDR72
ZBTB34 ZNF800
